Camptocormia
Homo sapiens, Human Phenotype Ontology gene annotations

An abnormal forward-flexed posture e.g. forward flexion of the spine, which is noticeable when standing or walking but disappears when lying down. It is becoming an increasingly recognized feature of Parkinson's disease and dystonic disorders.

Identifier: HP:0100595
Parent terms: is a Abnormal curvature of the vertebral column

Genes with this phenotype in their diseases (12):
- ADCY5 (adenylate cyclase 5): dyskinesia with orofacial involvement, autosomal dominant (OMIM:606703, 1/2)
- COQ2 (coenzyme Q2, polyprenyltransferase): Multiple system atrophy, cerebellar type (ORPHA:227510, occasional); Multiple system atrophy, parkinsonian type (ORPHA:98933, occasional)
- DNMT3B (DNA methyltransferase 3 beta): Facioscapulohumeral dystrophy (ORPHA:269, frequent)
- DUX4 (double homeobox 4): Facioscapulohumeral dystrophy (ORPHA:269, frequent)
- DUX4L1 (double homeobox 4 like 1 (pseudogene)): Facioscapulohumeral dystrophy (ORPHA:269, frequent)
- FRG1 (FSHD region gene 1): Facioscapulohumeral dystrophy (ORPHA:269, frequent)
- HSPB8 (heat shock protein family B (small) member 8): myopathy, myofibrillar, 13, with rimmed vacuoles (OMIM:621078, 5/7)
- PHKA1 (phosphorylase kinase regulatory subunit alpha 1): Glycogen storage disease due to muscle phosphorylase kinase deficiency (ORPHA:715, occasional)
- PHKG1 (phosphorylase kinase catalytic subunit gamma 1): Glycogen storage disease due to muscle phosphorylase kinase deficiency (ORPHA:715, occasional)
- RAB32 (RAB32, member RAS oncogene family): Parkinson disease 26, autosomal dominant, susceptibility to (OMIM:620923, 1/1)
- SLC30A9 (solute carrier family 30 member 9): psychomotor regression-oculomotor apraxia-movement disorder-nephropathy syndrome (OMIM:617595, 6/7)
- SMCHD1 (structural maintenance of chromosomes flexible hinge domain containing 1): Facioscapulohumeral dystrophy (ORPHA:269, frequent)

Genes in whose patients this phenotype was looked for and not seen (1):
- PPFIA3 (PPFI scaffold protein A3): PPFIA3-related neurodevelopmental disorder (OMIM:621122, 0/3)
